Organism: Homo sapiens
Source: LncTarD

Negatively regulated targets (1):
- CXCR4 (C-X-C motif chemokine receptor 4): Gastric cancer, cell metastasis(+); PMID 28403883

Regulator (lncRNA or gene): HNRNPKP2 (heterogeneous nuclear ribonucleoprotein K pseudogene 2)
